# MHH-NB-11

Organism: Homo sapiens
Source: Harmonizome dataset COSMIC Cell Line Gene CNV Profiles
Set type: cell line
Association: gene-cell line associations by copy number variation of gene across cell lines
Measurement: copy number variation by microarray

High copy number (3):
MYCN, MYCNOS, SNORA40

Low copy number (9):
EVI2A, EVI2B, OMG, NF1, RAB11FIP4, CFHR3, CFHR1, CES1P1, ALG1L2
